# BIOCARTA_TPO_PATHWAY

Organism: Rattus norvegicus
Source: MSigDB C2, Enrichment Map gene sets
Note: members projected from human orthologs

Genes (23):
- Csnk2a1 (casein kinase 2 alpha 1)
- Fos (Fos proto-oncogene, AP-1 transcription factor subunit)
- Grb2 (growth factor receptor bound protein 2)
- Hras (HRas proto-oncogene, GTPase)
- Jak2 (Janus kinase 2)
- Jun (Jun proto-oncogene, AP-1 transcription factor subunit)
- Map2k1 (mitogen activated protein kinase kinase 1)
- Mapk3 (mitogen activated protein kinase 3)
- Mpl (MPL proto-oncogene, thrombopoietin receptor)
- Pik3cg (phosphatidylinositol-4,5-bisphosphate 3-kinase, catalytic subunit gamma)
- Pik3r1 (phosphoinositide-3-kinase regulatory subunit 1)
- Plcg1 (phospholipase C, gamma 1)
- Prkca (protein kinase C, alpha)
- Prkcb (protein kinase C, beta)
- Raf1 (Raf-1 proto-oncogene, serine/threonine kinase)
- Rasa1 (RAS p21 protein activator 1)
- Shc1 (SHC adaptor protein 1)
- Sos1 (SOS Ras/Rac guanine nucleotide exchange factor 1)
- Stat1 (signal transducer and activator of transcription 1)
- Stat3 (signal transducer and activator of transcription 3)
- Stat5a (signal transducer and activator of transcription 5A)
- Stat5b (signal transducer and activator of transcription 5B)
- Thpol1 (thrombopoietin like 1)
